ZNF683 human tf ARCHS4 coexpression
Homo sapiens, Enrichr library ARCHS4 TFs Coexp

Set type: genes whose expression correlates most with the named gene across public RNA-seq samples
Resource: http://amp.pharm.mssm.edu/archs4

Genes (299):
AC004987.9, AC005077.14, AC009950.1, AC103563.4, AC130709.1, ACKR5, ACSBG2, ACTL7A, ACTL7B, ACTRT2, ADAM6, AGAP13P, AKAP3, AKAP4, AL121578.7, ANKRD30BP3, ANKRD53, AXDND1, BPIFA3, C10orf120, C10orf62, C11orf42, C16orf78, C16orf82, C20orf141,
C20orf173, C21orf140, C2orf78, C3orf22, CABS1, CALCOCO2, CALR3, CAPZA3, CBY2, CCDC185, CCDC188, CCDC196, CCDC22, CCDC54, CCDC63, CD52, CD8B, CDK11A, CFAP144P1, CICP13, CIMAP1D, CLK2P1, CPAP, CRISP2, CST13P,
CTA-246H3.8, CTAGE1, CTB-134H23.2, CTB-47B8.5, CTD-2008P7.6, CTD-2244C20.1, CTD-2575K13.6, DCAF1, DNAJB8, DRICH1, DUSP21, DUX4L17, DUX4L9, EIF3KP1, EIF4BP8, ELOA2, ERICH2, EVX2, FAM153A, FAM186A, FAM187B, FAM238B, FAM90A1, FAM90A25P, FBXO39,
FNDC8, FSCB, FUNDC2P2, GARIN1B, GARIN2, GARIN3, GARIN4, GARIN5B, GARIN6, GHRHR, GIGYF2, GOLGA2P6, GOLGA6B, GOLGA6C, GOLGA6D, GOLGA6L10, GOLGA6L17P, GOLGA6L2, GOLGA6L22, GOLGA6L3P, GOLGA6L5P, GOLGA6L6, GOLGA6L7, GOLGA8F, GOLGA8G,
GOLGA8O, GOLGA8T, GTF2IP12, GTF2IP13, GTF2IP20, GTSF1L, GZMOP, H1-7, H1-9P, HLA-F, HNRNPLP2, HOMER2P1, HOMER2P2, HSFY2, HSPA1L, IGHV3-62, IQCF4P, KIF2B, KLRC4-KLRK1, KLRG1, KLRK1, KRT18P40, KRT8P37, LELP1, LIME1,
LMNTD2, LOXHD1, LRRC37A11P, LRRC37A17P, LRRC37A4P, LRRC37A6P, LRRC37A9P, LRRC52, LRRC74A, LRTM3, MEI1, MROH5, MS4A14, NPIPB4, NPIPB6, NSUN4, NT5C1B, ODF1, OR2H1, OR7E101P, OTOG, OTOP3, OXCT2P1, PCSK4, PPP1R2C,
PPP1R2P1, PRM1, PRM2, PRM3, PRR30, PRSS37, PRSS58, PTGER1, RAD21L1, RGPD3, RGS22, RNF133, RNF148, RNF151, RNF17, RP11-100G15.12, RP11-1023L17.2, RP11-104H15.12, RP11-114H24.2, RP11-1378G18.1, RP11-1379J22.7, RP11-160C18.2, RP11-162O14.1, RP11-162O14.2, RP11-215A19.2,
RP11-244K5.6, RP11-249L12.1, RP11-24M17.5, RP11-266L9.3, RP11-274B21.2, RP11-291L22.9, RP11-294C11.11, RP11-356C4.6, RP11-382H24.2, RP11-384K6.6, RP11-402G3.5, RP11-403F21.4, RP11-404K5.2, RP11-457D20.2, RP11-483E23.2, RP11-486O13.5, RP11-526D8.7, RP11-527L4.9, RP11-566K19.5, RP11-578F21.4, RP11-613H2.1, RP11-632K20.6, RP11-69H7.2, RP11-727F15.14, RP11-798K23.3,
RP11-823P9.3, RP11-848G14.5, RP11-91K8.4, RP11-974F13.5, RP11-98J23.1, RP13-254B10.1, RP5-860F19.8, RPL13AP23, RPS16P5, RPS18P6, RPS26P31, SEPTIN4, SLC35G6, SLC6A10P, SLFNL1, SMCP, SMKR1, SOX30, SPACA4, SPANXN2, SPATA3, SPATA31A1, SPATA31A3, SPATA31A5, SPATA31C1,
SPATA31C2, SPATA31D1, SPATA31D3, SPATA31D4, SPATA31D5P, SPATA31E1, SPATA31F1, SPATA31F2P, SPATA32, SPATC1, SPDYE10, SPEM1, SPEM2, SPPL2C, SPZ1, SRRM5, ST6GALNAC2, STPG3, SUMO1P1, TBATA, TBC1D26, TBC1D28, TBC1D29P, TBC1D3, TBC1D3B,
TBC1D3F, TBC1D3G, TBC1D3P1, TBC1D3P2, TCP11, TEKT5, TEX38, TEX44, TEX55, TMCO5A, TMCO5B, TMEM191A, TMEM191B, TMEM191C, TMEM31, TMPRSS4, TNP1, TNP2, TPD52L3, TPPP2, TRAJ3, TRAJ6, TRAV13-1, TRBV14, TRBV23-1,
TRGC2, TRGV3, TRGV4, TRGV5, TRGV7, TRIM17, TRIM42, TSKS, TSPAN16, TSSK1B, TSSK2, TSSK6, TTLL8, TXNDC2, U51561.1, UBE2U, UBL4B, UBQLN3, UBQLNL, VN1R32P, WDR64, ZDHHC19, ZMYND15, ZSWIM9
